interleukin-23 binding
Mus musculus, Gene Ontology annotations

Binding to interleukin-23.

Identifier: GO:0042019
Synonyms: IL-23 binding
Parent terms: is a cytokine binding
Aspect: molecular function
Evidence codes: IBA biological aspect of ancestor; IEA electronic annotation; ISO sequence orthology

Genes annotated directly (2):
- Il12rb1 (interleukin 12 receptor, beta 1): contributes to, ISO
- Il23r (interleukin 23 receptor): contributes to, IBA; IEA; ISO | enables, ISO PMID:12023369
